ureteral obstruction
Rattus norvegicus, Rat Genome Database disease ontology annotations

An urinary tract obstruction that is characterized by a blockage in one or both of the tubes (ureters) that carry urine from the kidneys to the bladder.

Identifier: DOID:5199
Synonyms: ureteral obstructions
Parent terms: is a ureteral disease; is a urinary tract obstruction
Child terms with annotated genes: congenital anomalies of the kidney and urinary tract 2 (4)
Evidence codes: IDA direct assay; IEP expression pattern; IMP mutant phenotype; ISO sequence orthology

Genes annotated directly (99):
- Cfl1 (cofilin 1): IEP PMID:24761003
- Keap1 (Kelch-like ECH-associated protein 1): IEP PMID:20734248
- Hey2 (hes-related family bHLH transcription factor with YRPW motif 2): ISO from CTD PMID:28318631
- Hipk2 (homeodomain interacting protein kinase 2): ISO from CTD PMID:28318631
- Gjb6 (gap junction protein, beta 6): IEP PMID:12644912
- Fbn1 (fibrillin 1): ISO PMID:17200203 | treatment, ISO PMID:17200203
- Casp3 (caspase 3): treatment, IEP PMID:29781318
- Cyp2j4em1Sage: IMP PMID:25840911
- Pak2 (p21 (RAC1) activated kinase 2): IEP PMID:15629889
- Casp7 (caspase 7): treatment, IEP PMID:29781318
- Tnf (tumor necrosis factor): IEP PMID:19541932
- Hspa5 (heat shock protein family A (Hsp70) member 5): treatment, IEP PMID:25707520
- Mir494 (microRNA 494): ISO PMID:25854542
- Ccl2 (C-C motif chemokine ligand 2): ISO from CTD PMID:28318631
- Sell (selectin L): ameliorates, IMP PMID:10398147
- Romo1 (reactive oxygen species modulator 1): IEP PMID:28791399
- Mapk3 (mitogen activated protein kinase 3): treatment, IDA PMID:28063381
- Adam10 (ADAM metallopeptidase domain 10): ISO PMID:24103556
- Nqo1 (NAD(P)H quinone dehydrogenase 1): IEP PMID:20734248
- Col3a1 (collagen type III alpha 1 chain): ISO from CTD PMID:17164399
- Muc20 (mucin 20, cell surface associated): ISO PMID:14565953
- Ager (advanced glycosylation end product-specific receptor): ISO PMID:23677242
- Lum (lumican): IEP PMID:12787392
- Nppa (natriuretic peptide A): IDA PMID:19223006; ISO PMID:19223006; ISO from CTD PMID:26207612
- Postn (periostin): ISO PMID:22167593
- Casp12 (caspase 12): treatment, IEP PMID:25707520
- Ccn2 (cellular communication network factor 2): IEP PMID:18987110
- Adam12 (ADAM metallopeptidase domain 12): ISO PMID:24103556
- Gja5 (gap junction protein, alpha 5): IEP PMID:12644912
- Akt1 (AKT serine/threonine kinase 1): IEP PMID:22085202
- Adm (adrenomedullin): IEP PMID:18945953
- Adcy6 (adenylate cyclase 6): IEP PMID:18971210
- Acta2 (actin alpha 2, smooth muscle): ISO from CTD PMID:28318631
- Tlr9 (toll-like receptor 9): ISO PMID:21544241
- Adamts1 (ADAM metallopeptidase with thrombospondin type 1 motif, 1): IEP PMID:17583485
- Ace (angiotensin I converting enzyme): treatment, IMP PMID:21667191
- Pdgfb (platelet derived growth factor subunit B): IEP PMID:10644908
- Mtor (mechanistic target of rapamycin kinase): IEP PMID:22085202
- Adam19 (ADAM metallopeptidase domain 19): ISO PMID:24103556
- Havcr1 (hepatitis A virus cellular receptor 1): ISO PMID:22257277
- Nos3 (nitric oxide synthase 3): ISO from CTD PMID:26207612
- Nppb (natriuretic peptide B): ISO from CTD PMID:26207612
- Snai1 (snail family transcriptional repressor 1): ISO from CTD PMID:28318631
- Irf1 (interferon regulatory factor 1): IEP PMID:12787392
- Fn1 (fibronectin 1): IEP PMID:12218318; ISO from CTD PMID:28318631
- Edn1 (endothelin 1): IEP PMID:12887768; ISO from CTD PMID:26207612
- Parp1 (poly (ADP-ribose) polymerase 1): treatment, IEP PMID:29781318
- Adam17 (ADAM metallopeptidase domain 17): ISO PMID:24103556
- Mapk1 (mitogen activated protein kinase 1): treatment, IDA PMID:28063381
- Serpine1 (serpin family E member 1): IEP PMID:11832778; ISO from CTD PMID:28318631 | treatment, IDA PMID:12365557
- Cd14 (CD14 molecule): ISO PMID:10966493
- Casp9 (caspase 9): treatment, IEP PMID:29781318
- Il1rn (interleukin 1 receptor antagonist): ISO PMID:11123344; ISO PMID:21975862
- Nos2 (nitric oxide synthase 2): ISO from CTD PMID:26207612
- Scnn1a (sodium channel epithelial 1 subunit alpha): treatment, IEP PMID:17475897
- Hey1 (hes-related family bHLH transcription factor with YRPW motif 1): ISO from CTD PMID:28318631
- Hsd11b2 (hydroxysteroid 11-beta dehydrogenase 2): IEP PMID:17475897
- Gja4 (gap junction protein, alpha 4): IEP PMID:12644912
- Npr1 (natriuretic peptide receptor 1): ISO PMID:19223006
- Arg1 (arginase 1): IEP PMID:18552509
- Tnfrsf1b (TNF receptor superfamily member 1B): IEP PMID:19541932; ISO PMID:10564241
- Ddit3 (DNA-damage inducible transcript 3): treatment, IEP PMID:25707520
- Tgfb2 (transforming growth factor, beta 2): ISO from CTD PMID:17164399
- Cat (catalase): IEP PMID:21305585
- Rela (RELA proto-oncogene, NF-kB subunit): ISO from CTD PMID:28318631
- Tnfrsf11b (TNF receptor superfamily member 11B): ISO PMID:22943310
- Ifng (interferon gamma): IDA PMID:21216449
- Mmp7 (matrix metallopeptidase 7): ISO from CTD PMID:28318631
- Drd1 (dopamine receptor D1): IEP PMID:14612384; ISO PMID:14612384
- Shh (sonic hedgehog signaling molecule): ISO PMID:22302193
- Il1b (interleukin 1 beta): IDA PMID:21370451; ISO PMID:22048127
- Hes1 (hes family bHLH transcription factor 1): ISO from CTD PMID:28318631
- Col1a1 (collagen type I alpha 1 chain): IEP PMID:20660018
- Abl1 (ABL proto-oncogene 1, non-receptor tyrosine kinase): IEP PMID:15629889
- Ccl11 (C-C motif chemokine ligand 11): ISO PMID:15673311
- Cdh1 (cadherin 1): ISO from CTD PMID:31697999
- Ccl20 (C-C motif chemokine ligand 20): ISO from CTD PMID:28318631
- Arg2 (arginase 2): IEP PMID:18552509
- Prmt7 (protein arginine methyltransferase 7): ISO from ClinVar
- Becn1 (beclin 1): IEP PMID:23314838
- Col1a2 (collagen type I alpha 2 chain): IEP PMID:20660018
- Tnfrsf1a (TNF receptor superfamily member 1A): IEP PMID:19541932
- Scnn1g (sodium channel epithelial 1 subunit gamma): IEP PMID:17475897
- Csf1 (colony stimulating factor 1): ISO PMID:16951369; ISO PMID:23628901
- Cyp2j4 (cytochrome P450, family 2, subfamily j, polypeptide 4): IMP PMID:25840911
- Skil (SKI-like proto-oncogene): IEP PMID:19382458
- Avpr2 (arginine vasopressin receptor 2): IEP PMID:18971210
- B2m (beta-2 microglobulin): IEP PMID:19536607
- Icam1 (intercellular adhesion molecule 1): IEP PMID:10930117
- Nppc (natriuretic peptide C): ISO from CTD PMID:26207612
- Irf5 (interferon regulatory factor 5): treatment, IEP PMID:31177020
- Scnn1b (sodium channel epithelial 1 subunit beta): IEP PMID:17475897
- Gfer (growth factor, augmenter of liver regeneration): IEP PMID:24844766
- Csf1r (colony stimulating factor 1 receptor): ISO PMID:16951369
- Smad3 (SMAD family member 3): ISO from CTD PMID:28318631
- Agt (angiotensinogen): ISO from CTD PMID:26207612
- Relb (RELB proto-oncogene, NF-kB subunit): IDA PMID:9328931
- Cltrn (collectrin, amino acid transport regulator): ISO from CTD PMID:12887829
- Tgfb1 (transforming growth factor, beta 1): ISO from CTD PMID:17164399

Further genes annotated to more specific terms (4):
- Timp1 (TIMP metallopeptidase inhibitor 1)
- Tbx18 (T-box transcription factor 18)
- Bmp4 (bone morphogenetic protein 4)
- Mmp9 (matrix metallopeptidase 9)
